# regulation of helicase activity (GO:0051095)

Organism: Caenorhabditis elegans
Source: WormEnrichr library GO Biological Process AutoRIF Predicted zscore
Set type: genes predicted for the term from their co-expression with genes already linked to it

Genes (200):
aap-1, ama-1, ani-1, apc-1, apc-17, apr-1, arid-1, aspm-1, athp-1, athp-2, atl-1, atm-1, attf-3, B0511.12, bath-11, bath-34, bltp-2, brf-1, btf-1, C06A5.3, C09D4.4, C16C8.21, C18H2.2, C27F2.7, C28A5.1,
C32D5.10, C50B6.3, C50F2.2, ced-5, cfp-1, cip-2A, citk-2, clk-2, cmtr-1, crml-1, daf-15, dcaf-1, dcr-1, ddb-1, depd-5, dgk-4, dhc-1, dna-2, dock-11, dpy-28, duo-1, duo-2, duo-3, ecps-1, eel-1,
emb-5, evl-14, F26G1.1, F41H10.3, F52C6.3, F54B3.1, F56C9.10, fcd-2, fnip-2, gcn-2, gei-6, gldi-3, glp-1, gls-1, gon-4, gsox-1, hcp-1, hecd-1, him-1, hira-1, hmp-2, hrpk-2, hsr-9, icp-1, ints-1,
isw-1, K03H1.11, K05C4.4, K06B9.4, kin-18, kin-4, lat-1, let-363, let-711, lex-1, lin-13, lin-36, lin-49, lst-6, M03C11.3, maco-1, mask-1, mdt-17, mel-28, mes-3, mes-4, met-2, mip-2, mlst-8, mrck-1,
mre-11, msh-5, msh-6, mtk-1, mtm-3, mut-7, nfi-1, nmy-2, nos-1, npp-10, npp-14, npp-15, npp-21, npp-3, npp-6, npp-8, par-3, par-4, phf-10, phka-1, pik-1, pole-1, polq-1, ppm-1.D, pqe-1,
pqn-87, prp-8, ptc-1, R05D3.12, R119.1, R11D1.1, rad-50, rad-54.L2, rbr-2, rcor-1, rde-1, rgr-1, rict-1, rig-4, rin-1, rmh-1, rod-1, rrf-3, rtel-1, sas-1, sax-7, scc-2, scc-3, scpr-1, set-5,
sftb-1, sin-3, sinh-1, smc-3, smc-4, smc-6, smg-3, smgl-2, smk-1, snf-6, snpc-4, snrp-200, srgp-1, ssl-1, sumv-1, sup-17, sur-2, T11G6.5, T24B8.7, T26A5.2, taf-1, tbcd-1, tbck-1, thoc-2, tim-1,
top-2, tra-2, trr-1, ubr-4, ubr-5, unc-40, unc-71, vab-1, vps-8, W06A11.4, wnk-1, wrn-1, xpo-1, Y119C1A.1, Y35H6.3, Y48G1C.8, Y50D7A.8, Y57A10A.4, Y79H2A.4, ythc-2, ZK688.5, ZK809.5, ztf-1, ztf-20, zyg-9
